Organism: Mus musculus
Source: Enrichr library MGI Mammalian Phenotype 2017
Set type: genes associated with a phenotype

Genes (10):
- Ackr3 (atypical chemokine receptor 3)
- Adam19 (ADAM metallopeptidase domain 19)
- Dnah11 (dynein, axonemal, heavy chain 11)
- Fgfrl1 (fibroblast growth factor receptor-like 1)
- Gata4 (GATA binding protein 4)
- Hbegf (heparin-binding EGF-like growth factor)
- Hey2 (hairy/enhancer-of-split related with YRPW motif 2)
- Ntrk3 (neurotrophic tyrosine kinase, receptor, type 3)
- Phc1 (polyhomeotic 1)
- Tfap2a (transcription factor AP-2, alpha)

Gene list: MP:0006128 pulmonary valve stenosis
